MP:0004751 increased length of allograft survival
Mus musculus, Enrichr library MGI Mammalian Phenotype 2017

Set type: genes associated with a phenotype

Genes (17):
- Ccl17 (C-C motif chemokine ligand 17)
- Tnfrsf13c (tumor necrosis factor receptor superfamily, member 13c)
- Flt3l (FMS-like tyrosine kinase 3 ligand)
- Tnfsf13b (tumor necrosis factor (ligand) superfamily, member 13b)
- Foxn1 (forkhead box N1)
- Ccr4 (C-C motif chemokine receptor 4)
- Ccr5 (C-C motif chemokine receptor 5)
- Fgl2 (fibrinogen-like protein 2)
- Lrba (LPS-responsive beige-like anchor)
- Cacnb4 (calcium channel, voltage-dependent, beta 4 subunit)
- Map3k14 (mitogen-activated protein kinase kinase kinase 14)
- Ccr1 (C-C motif chemokine receptor 1)
- Cxcr3 (C-X-C motif chemokine receptor 3)
- Sash3 (SAM and SH3 domain containing 3)
- Prkdc (protein kinase, DNA activated, catalytic polypeptide)
- Nos2 (nitric oxide synthase 2, inducible)
- Il13 (interleukin 13)
